Set: Pregnane X receptor pathway
Species: Homo sapiens
Database: Harmonizome dataset WikiPathways Pathways 2024
Link: https://www.wikipathways.org/pathways/WP2876.html
Set type: pathway
Association: protein-pathway associations from curated pathways
Measurement: association by literature curation

Genes (32):
- UGT1A1 (UDP glucuronosyltransferase family 1 member A1)
- CYP2A6 (cytochrome P450 family 2 subfamily A member 6)
- PSMC5 (proteasome 26S subunit, ATPase 5)
- CYP4F12 (cytochrome P450 family 4 subfamily F member 12)
- PPARGC1A (PPARG coactivator 1 alpha)
- DNAJC7 (DnaJ heat shock protein family (Hsp40) member C7)
- ABCB1 (ATP binding cassette subfamily B member 1)
- SRC (SRC proto-oncogene, non-receptor tyrosine kinase)
- ABCC4 (ATP binding cassette subfamily C member 4 (PEL blood group))
- HSP90AA1 (heat shock protein 90 alpha family class A member 1)
- NR1I2 (nuclear receptor subfamily 1 group I member 2)
- CYP2B6 (cytochrome P450 family 2 subfamily B member 6)
- NCOA1 (nuclear receptor coactivator 1)
- ABCC3 (ATP binding cassette subfamily C member 3)
- CYP3A5 (cytochrome P450 family 3 subfamily A member 5)
- RXRA (retinoid X receptor alpha)
- SRPX2 (sushi repeat containing protein X-linked 2)
- FOXO1 (forkhead box O1)
- CYP2C9 (cytochrome P450 family 2 subfamily C member 9)
- ABCC2 (ATP binding cassette subfamily C member 2)
- NCOA2 (nuclear receptor coactivator 2)
- CYP3A7 (cytochrome P450 family 3 subfamily A member 7)
- NRIP1 (nuclear receptor interacting protein 1)
- UGT1A6 (UDP glucuronosyltransferase family 1 member A6)
- SLCO1B1 (solute carrier organic anion transporter family member 1B1)
- SULT2A1 (sulfotransferase family 2A member 1)
- UGT1A9 (UDP glucuronosyltransferase family 1 member A9)
- UGT1A4 (UDP glucuronosyltransferase family 1 member A4)
- CYP3A4 (cytochrome P450 family 3 subfamily A member 4)
- NCOA3 (nuclear receptor coactivator 3)
- GSTA2 (glutathione S-transferase alpha 2)
- CYP2C19 (cytochrome P450 family 2 subfamily C member 19)
